Organism: Homo sapiens
Source: Enrichr library PFOCR Pathways 2023
Set type: genes read from a pathway figure of a published paper
Resource: https://pfocr.wikipathways.org/

Genes (9):
DRD3, CCDC62, GDNF, CALB1, MAOB, DRD2, BDNF, GBA1, MCCC1

Gene set: PMC3255316 F1
Study: PMC3255316
